Organism: Sus scrofa
Source: Gene Ontology annotations
Aspect: molecular function
Evidence codes: IBA biological aspect of ancestor; IEA electronic annotation

Genes annotated directly (1):
- DR1 (down-regulator of transcription 1): enables, IBA; IEA

Genes annotated directly: enables, IEA (13):
- A0A287BPL9
- AHR (aryl hydrocarbon receptor)
- BRF1 (BRF1 RNA polymerase III transcription initiation factor subunit)
- BTAF1 (B-TFIID TATA-box binding protein associated factor 1)
- CAND2 (cullin associated and neddylation dissociated 2 (putative))
- ESR1 (estrogen receptor 1)
- GTF2A1 (general transcription factor IIA subunit 1)
- GTF2B (general transcription factor IIB)
- NR3C1 (nuclear receptor subfamily 3 group C member 1)
- NR3C2 (nuclear receptor subfamily 3 group C member 2)
- TAF11 (TATA-box binding protein associated factor 11)
- TAF13 (TATA-box binding protein associated factor 13)
- YEATS2 (YEATS domain containing 2)

Genes annotated directly: enables, IBA (5):
- A0A286ZZK3
- A0A287ARI6
- A0A287B4W4
- BRF2 (BRF2 RNA polymerase III transcription initiation factor subunit)
- TAF12 (TATA-box binding protein associated factor 12)

GO term: TBP-class protein binding
Binding to a member of the class of TATA-binding proteins (TBP), including any of the TBP-related factors (TRFs).
Identifier: GO:0017025
Parent terms: is a general transcription initiation factor binding
